# PIP2(18:0/20:4(5Z,8Z,11Z,14Z))

Organism: Homo sapiens
Source: Harmonizome dataset HMDB Metabolites of Enzymes
Set type: metabolite
Association: protein-metabolite associations by manual literature curation
Measurement: association by literature curation

Genes (80):
ACAP1, ASAP1, ATP10A, ATP10B, ATP10D, ATP11A, ATP11B, ATP11C, ATP8A1, ATP8A2, ATP8B1, ATP8B2, ATP8B3, ATP8B4, ATP9A, CAVIN2, INPP5D, INPPL1, PIGA, PIGB, PIGC, PIGF, PIGG, PIGH, PIGL,
PIGM, PIGN, PIGO, PIGQ, PIGS, PIGT, PIGU, PIGV, PIGW, PIGX, PIGY, PIGZ, PIK3C3, PIK3CA, PIK3CB, PIK3CD, PIK3CG, PIP4P1, PIP4P2, PISD, PITPNA, PITPNB, PITPNC1, PITPNM1, PITPNM2,
PITPNM3, PLA1A, PLCB1, PLCB2, PLCB3, PLCB4, PLCD1, PLCD3, PLCD4, PLCE1, PLCG1, PLCG2, PLCH1, PLCH2, PLCXD1, PLCXD2, PLCXD3, PLCZ1, PLEKHA8, PLSCR1, PLSCR2, PLSCR3, PLSCR4, PLSCR5, PLTP,
PREX1, PTDSS1, PTDSS2, PTEN, TPTE2

Link: http://www.hmdb.ca/metabolites/HMDB10070
